Disease: axonal neuropathy
Species: Saccharomyces cerevisiae S288C
Database: Alliance of Genome Resources disease annotations
Identifier: DOID:7319
Parent terms: is a neuropathy
Child terms with annotated genes: infection-induced acute-onset axonal neuropathy (1); Autosomal Recessive Spinocerebellar Ataxia with Axonal Neuropathy (2)
Evidence codes: IGI genetic interaction; ISS sequence or structural similarity

Associated genes (1):
- ALA1 (alanine--tRNA ligase): implicated, IGI based on AARS1 (Hsa) PMID:37010095; ISS based on AARS2 (Hsa) PMID:25904691

Further genes annotated to more specific terms (3):
SEN1, SRM1, TDP1
